# PBX2 (PBX homeobox 2)

Organism: Homo sapiens
Source: ChEA3 tissue library, prostate
Content: genes co-expressed with the factor in samples of this tissue

Co-expressed genes (300):
SYNPO, DTX3, SORBS3, PHF1, RING1, ATF6B, ZBTB4, FCGRT, RXRB, ARHGEF1, HLA-A, FBXO17, HLA-C, TEAD3, SRF, ZMIZ2, BTN3A1, NUCB1, FHIP2B, HLA-E, EGLN2, STAT6, RBPMS, CPVL, NLGN2,
GABBR1, FAM193B, MXRA7, STING1, PCDHGC3, TIMP2, FGFR1, ITM2C, COL18A1, CHKB, GNL1, TPCN1, GSN, SEMA4C, IGFBP4, LZTS2, ZNF76, HLA-B, TAPBP, EPDR1, SYNGR1, LIMS2, FNBP1, SERPING1, ANGPTL2,
ANTXR1, CALCOCO1, AQP1, MEGF8, TLE2, PRKD2, TGM2, PAPLN, ADD1, TPM2, TMUB2, NFATC4, RUSC2, PI4KAP2, HLA-DPB1, SYMPK, CLIP3, CD74, AGER, MYL9, NOD1, WDR86, CTSB, ACTA2, HLA-DRA,
HDAC5, HLA-DMA, NXN, PPT2, SHISAL1, DMPK, PAM, SMO, RARA, NECTIN2, PHYHIP, SGSM2, NPR2, SLC12A4, ADGRA2, RAB11B, DDX39B, ENG, PPP1R18, CERCAM, RGL2, NR2F1, ACTG2, TJAP1, COCH,
LZTR1, PDLIM7, RSPO3, CNN1, HLA-DPA1, FCHSD1, HGSNAT, ITGB2, MED15, GIGYF1, DNAJB5, COL21A1, SLC6A6, YPEL3, C1R, MOXD1, ABR, VAMP2, TLN1, MRAS, FZD7, PLEKHG2, C1S, TAF1C, BMP1,
CLPTM1, SIX5, PITPNM2, PILRB, KANK2, MFAP4, C1RL, TCIRG1, CCDC97, NUMBL, DDAH2, PDGFRB, LCAT, TNFSF12, DUSP22, PHC1, FBLN5, KSR1, UBA7, ARMCX2, SH2B1, AEBP1, TESK1, SOD3, SLC24A3,
RAMP3, BTN3A3, CBX7, FBLN1, CYP27A1, ZSCAN18, PARP6, DXO, SHFL, LAMB2, MAFK, GIMAP8, ADCY5, EHMT2, FHOD3, ATAT1, EFEMP2, PDE4A, TCF21, CADM4, RAB31, CTSA, CPNE5, UNC5CL, SPEG,
CD99L2, SPARCL1, PACS1, MSRB3, PRRT1, PTGES, CNTNAP1, MFGE8, TNS3, TYK2, GAS6, ABCC10, GNAI2, PCP4, CYTH2, CYB5R3, CHST15, CAMK1D, PCED1A, SFRP2, MATN2, TNFRSF1A, HDAC7, RASD2, KMT2B,
GIMAP6, HOXA3, TAGLN, OBSL1, EGFL8, RNASET2, DLG4, IL3RA, FMNL1, CUEDC1, CMTM3, CIC, ISL1, CUL9, MASP1, TMEM214, OGN, EPHB6, NME4, COL15A1, PGM5, SYTL3, GRAMD1A, PBX3, RAPGEF1,
TEPSIN, CSF1R, GIMAP5, EZH1, GPX3, MOGS, EBF4, SLC46A3, CTDSP2, ARHGEF17, PIP5K1C, BCAM, NXPH3, LCP2, SAMD4B, CTDSP1, MVP, SCARA3, CUX1, SMG9, NXF1, JAZF1, HNRNPUL1, TSPAN18, CELF2,
FXYD1, TIMP1, S1PR4, IFITM2, EDIL3, CUL7, POFUT2, STX16, SNTB1, ADAM33, CDC42EP3, EXOC3, LENG8, PABPN1, ADHFE1, PLVAP, LEMD2, ALDH3B1, STAT5B, PRELP, NAB2, SOX17, PML, CST3, VSIR,
FBXW4, PI4KAP1, RP9P, STAG3L1, MGLL, BMP4, PRKRIP1, AOC3, MAN2C1, GTF2IRD2B, CH507-42P11.8, TP53I11, BGN, DCN, EPAS1, WNT5B, MRGPRF, CIZ1, VEGFB, CAMTA2, DOCK6, PPARD, NLGN3, GSK3A, RASL12
